Compounds and their targets, Probes & Drugs
Organism: Homo sapiens

PD135500: FGFR1 (covalent; biochemical pActivity 8.46); KCNH2 (covalent)
PD137562: FGFR1 (covalent; biochemical pActivity 8.51)
PD168817: FGFR1 (covalent; biochemical pActivity 8.59); FGFR4 (covalent; biochemical pActivity 6.75)
PD137347: FGFR1 (covalent; biochemical pActivity 8.6); FGFR2 (cellular pActivity 8.47)
PD137343: FGFR1 (covalent; biochemical pActivity 8.63)
PD137325: FGFR1 (covalent; biochemical pActivity 8.64)
PD235396: FGFR1 (covalent; biochemical pActivity 8.64)
PD235409: FGFR1 (covalent; biochemical pActivity 8.66)
PD137352: FGFR1 (covalent; biochemical pActivity 8.68)
PD135495: FGFR1 (covalent; biochemical pActivity 8.68); KCNH2 (covalent)
PD137350: FGFR1 (covalent; biochemical pActivity 8.69)
PD235400: FGFR1 (covalent; biochemical pActivity 8.7)
PD137362: FGFR1 (covalent; biochemical pActivity 8.7); FGFR2 (cellular pActivity 8.46)
PD168830: FGFR1 (covalent; biochemical pActivity 8.7); FGFR4 (covalent; biochemical pActivity 7.03)
PD137337: FGFR1 (covalent; biochemical pActivity 8.71)
PD137340: FGFR1 (covalent; biochemical pActivity 8.74)
PD137560: FGFR1 (covalent; biochemical pActivity 8.75)
PD137358: FGFR1 (covalent; biochemical pActivity 8.78)
PD135497: FGFR1 (covalent; biochemical pActivity 8.81); KCNH2 (covalent)
PD137363: FGFR1 (covalent; biochemical pActivity 8.85)
PD168816: FGFR1 (covalent; biochemical pActivity 8.85); FGFR4 (covalent; biochemical pActivity 6.84)
PD135176: FGFR1 (covalent; biochemical pActivity 8.86); KCNH2 (covalent)
PD135498: FGFR1 (covalent; biochemical pActivity 8.94); FGFR2 (cellular pActivity 8.47); KCNH2 (covalent)
PD235406: FGFR1 (covalent; biochemical pActivity 9.05)
PD168838: FGFR1 (covalent; biochemical pActivity 9.1); FGFR2 (biochemical pActivity 8.96)
PD168819: FGFR1 (covalent; biochemical pActivity 9.1); FGFR4 (covalent; biochemical pActivity 7.45)
PD168832: FGFR1 (covalent; biochemical pActivity 9.1); FGFR4 (covalent; biochemical pActivity 7.71)
PD168833: FGFR1 (covalent; biochemical pActivity 9.1); FGFR4 (covalent; biochemical pActivity 7.71)
PD135499: FGFR1 (covalent; biochemical pActivity 9.1); KCNH2 (covalent)
PD137353: FGFR1 (covalent; biochemical pActivity 9.15)
PD135178: FGFR1 (covalent; biochemical pActivity 9.16); FGFR2 (cellular pActivity 9.3); KCNH2 (covalent)
PD168810: FGFR1 (covalent; biochemical pActivity 9.22); FGFR4 (covalent; biochemical pActivity 7.08)
PD168812: FGFR1 (covalent; biochemical pActivity 9.22); FGFR4 (covalent; biochemical pActivity 7.51)
PD168820: FGFR1 (covalent; biochemical pActivity 9.52); FGFR4 (covalent; biochemical pActivity 8.42)
DGY-09-192: FGFR1 (degrader; biochemical pActivity 7.62); FGFR2 (degrader; biochemical pActivity 7.47)
PD005106: FGFR1 (inhibitor; biochemical pActivity 5.72); FGFR4 (covalent; biochemical pActivity 5.48)
PMID26080733C7r: FGFR1 (inhibitor; biochemical pActivity 8.54); FGFR2 (biochemical pActivity 8.4)
PD195242: FGFR1 (inhibitor; covalent)
PD195244: FGFR1 (inhibitor; covalent)
FGFR2-IN-2: FGFR2 (biochemical pActivity 4.54); FGFR1 (biochemical pActivity 6.41)
